Organism: Mus musculus
Source: CellMarker 2.0
Tissue: Blood
Condition: Breast Cancer

Marker genes (5):
- Cd40lg (CD40 ligand): experiment (PMID 31730857)
- Cxcr5 (C-X-C motif chemokine receptor 5): experiment (PMID 31730857)
- Il21 (interleukin 21): experiment (PMID 31730857)
- Maf (MAF bZIP transcription factor): experiment (PMID 31730857)
- Pdcd1 (programmed cell death 1): experiment (PMID 31730857)

Cell type: T follicular helper(Tfh) cell, Blood, Breast Cancer
Cell Ontology: CL:0002038
Papers: B Cells and Follicular T helper(Tfh) cells Mediate Response to Checkpoint Inhibitors in High Mutation Burden Mouse Models of Breast Cancer. Cell 2019 (PMID 31730857)
